# CTA-445C9.15

Organism: Homo sapiens
Source: miEAA, NPInter mature

microRNAs (1):
- hsa-miR-106a-3p
